# r4 part of ventral lateral lemniscal nucleus

Organism: Mus musculus
Source: Enrichr library Allen Brain Atlas
Set type: genes expressed above or below the brain average in a brain structure
Resource: http://www.brain-map.org/

Up-regulated or higher (301):
Grp Abcc12 Ccr9 Acoxl Acsm5 Adam9 Adamdec1 Adamtsl5 Adat2 Adgrg7 Agmat Agps Alkbh4 Alppl2 Als2cl Aqp9 Arrdc3 Asb12 Asprv1 Atg10 Atp10b Atp5pf Atpsckmt B3gnt7 Baiap2l1
Bank1 Bcl7b Blmh Bpifa2 Bpifb6 Brix1 Btf3l4 Bud23 C11ORF52 C11ORF53 C15ORF39 C19ORF81 C8ORF33 Ca1 Caskin2 Casp14 Casp8 Casr CCL3L3 Ccrl2 Cd200r1 Cd302 Cdca7 Cdcp2 Cdhr3
Cdk15 Cep290 Cidea Cisd2 Clpb Cnn1 Col14a1 Colec10 Coq7 Cox16 Cplx4 Cpne1 Crygn Scp2 Cyb5d1 Cyp1a2 Dbp Dbx1 Ddx51 Dhdh Dhx34 Dis3 Dlgap5 Dnai7 Dnajc15
Dnajc24 Dppa4 Dus1l Emg1 Enox2 Erich1 Etaa1 Exoc2 Fam89b Fat1 Fes Fgd6 Fhl5 Fkbp11 Flnc G0s2 G2e3 Gabrp Galk1 Gdap2 Gfi1 Gfra4 Glra4 Gmnn Gngt2
Gnmt Golt1a Gpn3 Gpr143 Grap Grhpr Gsdmd Gsdme Gsta3 Gstm4 Gtf3c5 GZMH Hmg20b Hsd17b2 Hsd3b2 Hsf2bp Hspb2 Icam4 Il17rb Il1rl1 Isg15 Itga3 Itpripl1 Kat2b Katnip
Kcna10 Kcnh6 Kcnj14 Kcnq4 Kctd15 Kdm2b KIAA1614 Klhl15 Klhl24 Krt13 Ldhc Letmd1 Lipm Lmo1 Lmo2 LOC390937 Lrba Lrfn3 Lrrc10 Lrrc14b Lrriq4 Lsm4 Ly6g6d Lysmd1 Mab21l1
Macrod1 Mak16 Map3k11 Map3k13 Marchf1 Meig1 Mettl14 Cblif Mme Mogs Mpv17l2 Mrap2 Mrpl12 Mrps22 Mrps35 Msln Pip Mtrr Muc6 MZT2A Nek5 Neurog1 Nfatc2 Ninj2 Nrg4
Nudt7 Nutf2 Oas1b Odf4 Oma1 Or51i1 Or52b4 Or52d1 OR7C1 P2rx3 P2ry10 P2ry2 Papln Pappa Pfn3 Pglyrp2 Pgr Plin4 Pnpla2 Pomt1 Popdc3 Ppl Ppp1r3g Pram1 Prelid3b
Prokr2 Prrt4 Qtrt2 Rab7b Rab8a Rassf6 Reg3a Relb Rgl2 Rhog Rnase4 Rnaseh2a Rpl37 Rprd2 S100a14 Sack1b Samd11 Samd3 Sdr39u1 Sebox Serpina12 Sgca Spp1 Siah3 Slc2a5
Slc4a9 Slc7a10 Slc7a2 Smurf1 Snx20 Snx8 Sowahd Spdya Spsb2 Stat2 Stc1 Steap4 Stk11ip Stk31 Styxl1 Syt15 Tatdn1 Tbc1d2 Tbc1d21 Tcf15 Tfb1m Tgm1 Tigd3 Tmem125 Tmem207
Tmem219 Tmem229a Tmem53 Tmem80 Tmigd1 Tmprss5 Tmub1 Tnfsf14 Tnni3 Tob2 Topbp1 TPD52L3 Traf1 Trib3 Trim47 Trmt11 Tsc2 Tsc22d4 Tsen2 Tsfm Tsks Ttll9 Ttn Ubqlnl Unc119
Upf3b Usp25 Usp6nl Vac14 Vezf1 Vipr2 Vsig10l Vsx1 Wdr41 Wdr46 Wdr5b Wdr86 Wee2 Wnt8b Xirp2 Zdhhc19 Zfand2a Zfp263 Zfp296 Zfp30 Zfp511 Zfp750 Zfp800 Zmat5 ZNF790
Zscan21

Down-regulated or lower (300):
Acmsd, Acss1, Actl9, Acvr2b, Adam18, Adam32, Adamts18, Adamts20, Adamtsl1, Adap2, Adgrd1, Adnp, Adsl, Ajap1, Ak7, Alg3, Alox12, Alox12b, Ampd1, Ankrd34a, Ap1s3, Arglu1, Armc10, Armc2, As3mt,
Awat1, B4galt4, Barx2, Bbx, C12ORF57, C12ORF60, C16ORF96, C17ORF104, C17ORF97, C1ORF95, C1QTNF9B, C2ORF49, C8ORF76, C9ORF117, Cbfb, Cbr4, Ccdc117, Ccdc138, Ccdc63, Cd53, Cdc6, Cdk5, Cel, Chchd4, Clec4g,
Clmn, Cnot8, Cntnap3, Cog7, Col4a1, Cpne7, Cryl1, Cstf3, Ctla4, Cxcr1, Cybb, Cyld, CYP2C18, CYP4F2, Dclre1a, Dctn4, Ddost, Ddx6, DEFB116, Deup1, Dlk2, Dtl, Dus4l, Dydc2, Dzip3,
Egln1, Ehd2, Eif5a, Entpd8, Epha2, Erbin, Esr2, Evx2, Fam124a, Fam161a, Fam167a, Fam53c, Fap, Fbxl19, Fcgbp, Fer1l5, Fgf13, Fktn, Flrt3, Flvcr1, Foxc1, Foxi3, Fshr, Fstl4, Fxyd3,
Galc, Gas2l1, Gas2l3, Gask1a, Gbx1, Ghdc, Gins2, Gnb4, Gnrhr, Golga2, Gpr132, Gpr20, Gpr3, Gpr33, Gpr35, Grem2, Gria1, H2ac15, Hfm1, Hpcal4, Hps1, Hpse2, Hyou1, Id2, Il17re,
Il5ra, Incenp, INS, Ipo5, Itch, Izumo1r, Kat2a, Kctd12, Kctd14, Kctd20, Kdm2a, Kdm6a, Kl, Klf6, Kremen1, Krt18, Krt84, Kynu, L3mbtl3, Lamc2, Lamp3, Lep, Lmtk3, LOC100132146, LOC102288414,
Ltbp1, Ltbp2, Lyg2, Lypd4, Lzic, Man1b1, Man1c1, Marveld1, Mc3r, Mertk, Mixl1, Mpp7, MRGPRX4, Mro, Mrpl14, Msx1, Mthfd2l, Mtrf1l, Nccrp1, Ndp, Neb, Nhlrc2, Nmral1, Noc4l, Nop58,
Npas2, Npff, Npnt, Nrarp, Nt5dc3, Nt5m, Nus1, Opn3, Or1b1, Or1q1, Or2t6, OR5J2, Or8d4, Osgep, Osr2, Otor, P2ry1, Palm3, Paqr6, Pard3, Pcdhga3, Pdx1, Pdzrn4, Pex7, Pgc,
Pgk2, Pibf1, Plekha4, Pnma2, Ppp1r11, Ppp1r3b, Ppy, Prdm14, Prkg2, Prpf38b, Prss57, Psmd8, Psme1, Psme3ip1, Ptcra, Ptpra, Rab3d, Rad51c, Recql4, REG1B, Rfx6, Rgn, Rnf169, Rnf215, Rnf41,
Rnh1, Rpgr, Rprm, Rpusd3, Rwdd3, Rybp, Samd5, Sar1a, Sash3, Scml4, Sec14l3, Sec24d, Selenon, Sema3g, Sema4c, Septin5, Serac1, Serp2, Serpina7, Setx, Sfxn3, Sh2d1a, Sh2d6, Sh2d7, Shc2,
Shox2, Sil1, Ska1, Slc22a16, Slc26a7, Slc39a1, Slc46a2, Slco2a1, SLCO6A1, Slurp1, Smagp, Snai3, Snx30, Snx31, Snx33, Spg21, Sphk2, Srek1, Srsf7, Stag3, Ston2, STRA13, Sycp1, Syt5, Tceanc,
Tekt4, Terb1, Tex28, Themis, Tmem139, Tmem217, Tmprss11e, Tmtc3, Trim40, TTC30A, Uchl5, Uhrf2, Unc5d, Usp42, Vrk1, Washc4, Xrra1, Zbtb37, Zc4h2, Zfp341, Zfp551, Zfp641, Zfp786, Zfp865, ZNF7
